Organism: Homo sapiens
Source: DGIdb

Targets (4):
- PDE4A (phosphodiesterase 4A): inhibitor; GuideToPharmacology
- PDE4B (phosphodiesterase 4B): inhibitor; GuideToPharmacology
- PDE4C (phosphodiesterase 4C): inhibitor; GuideToPharmacology
- PDE4D (phosphodiesterase 4D): inhibitor; GuideToPharmacology

Compound: RO20-1724
